# pulmonary venoocclusive disease 1

Organism: Homo sapiens
Source: Alliance of Genome Resources disease annotations
Evidence codes: IAGP association of genotype and phenotype

A pulmonary venoocclusive disease that has material basis in heterozygous mutation in the BMPR2 gene on chromosome 2q33.

Associated genes (1):
- BMPR2 (bone morphogenetic protein receptor type 2): implicated, IAGP

Identifier: DOID:0081268
Synonyms: pulmonary veno-occlusive disease 1; pulmonary venoocclusive disease 1, autosomal dominant; PVOD1
Parent terms: is a autosomal dominant disease; is a pulmonary venoocclusive disease
